# Nfatc4 (nuclear factor of activated T cells, cytoplasmic, calcineurin dependent 4)

Organism: Mus musculus
Source: TFLink, small-scale evidence

Targets (4):
- B3gat1 (beta-1,3-glucuronyltransferase 1): inferred by curator [TRRUST]; PMID 19147493, 29087512
- Myoz1 (myozenin 1): inferred by curator [TRRUST]; PMID 29087512, 17341303
- Myoz2 (myozenin 2): inferred by curator [TRRUST]; PMID 29087512, 17341303
- Ptgs2 (prostaglandin-endoperoxide synthase 2): inferred by curator [TRRUST]; PMID 29087512, 16718377
